Organism: Rattus norvegicus
Source: Rat Genome Database Pathway Ontology annotations
Evidence codes: TAS traceable author statement

Genes annotated directly (2):
- Apln (apelin): TAS PMID:14645236
- Aplnr (apelin receptor): TAS PMID:14645236

Pathway: apelin signaling pathway
The apelin signaling pathway plays a role in the vascular, cardiac, bone and digestive systems as well as in the brain.
Identifier: PW:0000459
Parent terms: is a peptide and protein hormone signaling pathway
